removal of superoxide radicals
Candida tropicalis MYA-3404, Gene Ontology annotations

Any process, acting at the cellular level, involved in removing superoxide radicals (O2-) from a cell or organism, e.g. by conversion to dioxygen (O2) and hydrogen peroxide (H2O2).

Identifier: GO:0019430
Synonyms: cellular detoxification of superoxide radicals; removal of O2-; removal of oxygen free radicals
Parent terms: is a superoxide metabolic process; is a cellular oxidant detoxification; part of cellular response to superoxide
Aspect: biological process
Evidence codes: IEA electronic annotation

Genes annotated directly (1):
- TRR1 (thioredoxin-disulfide reductase): acts upstream of or within, IEA
